Organism: Homo sapiens
Source: Harmonizome dataset GO Biological Process Annotations 2025
Set type: biological process
Association: gene-biological process associations from curated gene annotations
Measurement: association by literature curation

Genes (9):
CLEC7A, CSF2, IFNG, IL17F, IL17RA, MYD88, PLCG2, RNASE1, TLR4

Gene set: regulation of interleukin-23 production
Any process that modulates the frequency, rate, or extent of interleukin-23 production. (Gene Ontology, GO_0032667)
Link: http://amigo.geneontology.org/amigo/term/GO:0032667
